GO term: postsynaptic neurotransmitter receptor cycle
Species: Danio rerio
Database: Gene Ontology annotations
Description: The process during which neurotransmitter receptors in the postsynaptic specialization membrane are recycled via the endosome. This cycle includes release from anchoring (trapping), diffusion in the synaptic membrane to the postsynaptic endocytic region, endocytosis, transport to the endosome, recycling in the endosome, transport back the synaptic membrane and subsequent trapping in the postsynaptic specialization membrane.
Identifier: GO:0099630
Parent terms: is a establishment of localization in cell; is a neurotransmitter receptor cycle
Aspect: biological process
Evidence codes: IBA biological aspect of ancestor

Genes annotated directly (1):
- caly (calcyon neuron specific vesicular protein): involved in, IBA
